adenohypophysis
Sus scrofa, TISSUES (Jensen lab), knowledge channel; confidence from 1 to 5

The anterior glandular lobe of the pituitary gland.

Identifier: BTO:0000040
Parent terms: part of anterior lobe
Aspect: BrendaTissueOBO

Genes annotated directly (3):
- FOS (Fos proto-oncogene, AP-1 transcription factor subunit): confidence 4, UniProtKB-RC
- FSHB (follicle stimulating hormone subunit beta): confidence 4, UniProtKB-RC
- PROP1 (PROP paired-like homeobox 1): confidence 4, UniProtKB-RC
